# megalencephalic leukoencephalopathy with subcortical cysts 2B

Organism: Mus musculus
Source: Alliance of Genome Resources disease annotations
Evidence codes: IEA electronic annotation

A megalencephalic leukoencephalopathy with subcortical cysts characterized by infantile-onset macrocephaly and mildly delayed motor development associated with white matter abnormalities that improve with age, and sometimes mental retardation that has material basis in heterozygous mutation in the HEPACAM gene on chromosome 11q24.

Associated genes (1):
- Hepacam (hepatocyte cell adhesion molecule): implicated via orthology, IEA based on HEPACAM (Hsa)

Identifier: DOID:0080317
Synonyms: MLC2B; remitting megalencephalic leukoencephalopathy with subcortical cysts 2B, with or without impaired intellectual development; remitting megalencephalic leukoencephalopathy with subcortical cysts 2B, with or without intellectual disability; remitting megalencephalic leukoencephalopathy with subcortical cysts 2B, with or without mental retardation
Parent terms: is a autosomal dominant disease; is a megalencephalic leukoencephalopathy with subcortical cysts; is a intellectual disability
